Organism: Homo sapiens
Source: Harmonizome dataset HuBMAP ASCT+B Augmented with RNA-seq Coexpression
Set type: cell type
Association: gene-cell type associations from curated genetic association studies
Measurement: association by various assays and literature curation

Genes (8):
- ELANE (elastase, neutrophil expressed)
- RNASE3 (ribonuclease A family member 3)
- PRTN3 (proteinase 3)
- CTSG (cathepsin G)
- MS4A3 (membrane spanning 4-domains A3)
- MPO (myeloperoxidase)
- RNASE2 (ribonuclease A family member 2)
- RAB44 (RAB44, member RAS oncogene family)

Gene set: Pancreas_CT2_Neutrophil
